Transcription factor: Epc1 (enhancer of polycomb homolog 1)
Species: Mus musculus
Database: TFLink, small- and large-scale evidence

Targets (1):
- Tagln (transgelin)
